Organism: Homo sapiens
Source: miEAA, miRPathDB KEGG mature

microRNAs (38):
hsa-miR-7-5p, hsa-miR-494-3p, hsa-miR-365a-3p, hsa-miR-422a, hsa-miR-323b-3p, hsa-miR-143-3p, hsa-miR-206, hsa-miR-125a-5p, hsa-miR-126-3p, hsa-miR-203a-3p, hsa-miR-584-5p, hsa-miR-29a-3p, hsa-miR-448, hsa-miR-585-3p, hsa-miR-1268b, hsa-miR-203a-5p, hsa-miR-224-5p, hsa-miR-449a, hsa-miR-212-3p, hsa-miR-9-3p, hsa-miR-6816-3p, hsa-miR-204-5p, hsa-miR-196b-5p, hsa-miR-1268a, hsa-miR-4643,
hsa-miR-29c-3p, hsa-miR-543, hsa-miR-184, hsa-miR-451a, hsa-miR-6867-5p, hsa-miR-6503-3p, hsa-miR-29b-3p, hsa-miR-181a-5p, hsa-miR-139-5p, hsa-miR-708-5p, hsa-miR-219a-5p, hsa-miR-101-3p, hsa-miR-5089-3p

microRNA set: Cholinergic synapse
